Organism: Rattus norvegicus
Source: Alliance of Genome Resources disease annotations
Evidence codes: IEA electronic annotation

Associated genes (1):
- Emd (emerin): implicated via orthology, IEA based on EMD (Hsa)

Disease: X-linked Emery-Dreifuss muscular dystrophy 1
An Emery-Dreifuss muscular dystrophy that has material basis in an X-linked recessive mutation of EMD on chromosome Xq28.
Identifier: DOID:0070246
Synonyms: EDMD1; EMD1; Emery-Dreifuss muscular dystrophy 1; tardive muscular dystrophy, Dreifuss-Emery type, with contractures; X-linked scapuloperoneal syndrome
Parent terms: is a X-linked recessive disease; is a Emery-Dreifuss muscular dystrophy; is a Contracture
